Organism: Homo sapiens
Source: ChEA3 tissue library, prostate
Content: genes co-expressed with the factor in samples of this tissue

Co-expressed genes (300):
PIPSL, SLA2, KB-1027C11.4, RP11-443I9.1, RP11-692M12.5, LSMEM2, DLEC1, CNTD1, SH2D7, FAM133DP, YBX1P1, PSMD10P2, DND1, CD72, SHC1P2, RP11-542C16.2, RPSAP75, EIF2S2P2, FAM110A, SNRNP35, DHRS7B, B3GNT4, PTGDR2, RPL12P12, RP11-791G16.4,
PPP1R27, RP11-804M7.1, RP11-356M20.2, RSPH9, QTGAL, RP11-54D18.4, AC008686.1, RPL5P9, ST13P15, RP11-48B14.1, CCDC74BP1, RP11-234N17.1, HMGB1P5, EIF2S2P4, RPL23AP57, NPB, AC004953.1, C17orf67, RP11-290O12.1, RP11-345J4.5, RPL21P122, RSU1P2, CIMIP2A, ST13P2, RP11-432F4.2,
SLC4A1APP1, TREX2, RPL12P42, ZNF257, RP11-130L8.3, EIF5AL1, POLD4, RPL5P24, RP11-10G12.2, SUN3, CCDC107, RP11-23F23.3, ZNF526, RP4-785G19.2, NR1I3, YWHAEP1, MNS1, MTND4P30, ARID3A, ANKRD19P, CCDC174, STOML1, RPSAP27, RPL13AP3, RPL13AP6,
GCC1, SHCBP1L, RP11-36C20.1, ITFG2, RMND5B, MGC2752, SPDYE7P, PPP1R14D, CCDC34, PHKG1, MMP24, THOC2, DALRD3, UPF3AP3, HMGB1P1, RP11-983G14.3, DBIL5P, ABHD1, RP11-315D16.2, CTC-484M2.1, MESD, KCTD19, CTC-479C5.12, POLR1G, BAIAP3,
RPL5P12, SLC5A2, HMGN1P38, MXD3, RPL21P126, RP11-691N7.6, RPS8P10, AC141586.5, GPATCH1, ZNF90, PTGIR, GINS2, FUZ, COG7, NQO2, RP11-1081M5.3, TMEM223, GS1-309P15.4, GAGE1, RAD9A, AC129778.2, SRPK2P1, RP11-267J23.4, MED15P9, PCMTD1P1,
RAB13, DNASE2, RP11-44D5.1, AC091492.2, LYPD4, AIPL1, FRG1FP, DNAJC17, COA8, CENATAC, RWDD4P2, RP11-29H23.5, FAM221B, MYL10, BRICD5, DEGS2, RPL23AP31, AC009950.1, RP11-3B12.4, NKX6-2, LYPD5, P2RY11, NAP1L6P, RP11-354K4.1, AFG3L2P1,
CWF19L2, PURA, FAAP24, METRN, MIXL1, ST13P3, AMD1P4, ZNF791, KRT42P, CABP7, CH17-53B9.2, CSTL1, ZNF414, RP11-23E10.4, DNAAF1, RP11-24B13.2, RPL12P13, RP11-734E19.1, FIMP1, TMEM191C, SIX3, PRPF40A, SMARCE1P2, RPL13A, SUPT4H1,
RPL22P18, CTU1, AC009967.3, NSRP1, DPP6, GBP1P1, RP1-296G17.3, AC005281.1, CCL15, FOXP3, SLC49A3, SMC3, GRK4, DGCR6, RP11-701I24.1, ING5, IFT122, RPL12P19, SMDT1, AD000671.6, EMILIN3, SLC2A11, GP1BB, ODAPH, PSPN,
STAG3L2, CTD-2192J16.22, CCNB3P1, FUT2BP, RP11-737O24.3, SYNC, ZNF788P, MKI67P1, JMJD7-PLA2G4B, NPM1P4, THTPA, ZNF766, CRLF2, HMGN2P3, ARHGAP19-SLIT1, SRL, SLC13A1, RP11-319C21.1, FOXH1, FAM227B, BNIP3P1, JMJD8, SLC39A4, LRTOMT, RNASEK-C17orf49,
ZNF90P3, RP11-367E12.4, ZG16, COX19, RPL23AP38, MTND2P12, CMB9-22P13.1, DGAT1, AL354828.1, DDX25, KNOP1, ZNF785, PRMT7, ARL14EP, BCL7A, OR7E14P, SLC25A48, PRR23C, RP11-434D2.9, PDILT, RP11-66N5.2, SLC7A9, BCAS4, RP11-468E2.4, COPS6,
PRR19, OR8B6P, MTCO1P25, RP11-90O23.1, CHIAP2, HSP90AA2P, DDTL, SYNPO2L, SLC28A2, PIGM, ZNF567, RP11-12A20.7, ARID4B, ZNF273, RPGRIP1, RP11-820K3.2, ZNF688, RPF2, BRD7P2, DAQB-143M3.10, TRIML2, RPL13, RPS11P6, TIMM50, TM7SF2,
PTCD1, TMEM239, PLTP, EPN3, SPECC1L-ADORA2A, AC007192.4, RP13-130D24.1, CEP104, C2orf81, CTD-2026D20.3, GOLGA6L5P, WDR83, CT45A2, ANAPC7, TBCAP3, MMAB, TRAPPC5, RP11-480O10.2, RRP8, TERF1P1, PACRG, CHST5, DNAJB12, KANK3, NKAP

Transcription factor: ZNF385C (zinc finger protein 385C)
